HMDB Metabolites of Enzymes
Organism: Homo sapiens
Source: Harmonizome
Biomolecular interactions between metabolites and proteins, such as processing enzymes, curated from literature

PG(18:2(9Z,12Z)/18:2(9Z,12Z)): LPGAT1
Mimosine: CCL2, SHMT1, TYR
Betazole: HRH2
  Pyrazole in which a hydrogen adjacent to one of the nitrogen atoms is substituted by a 2-aminoethyl group. It is a histamine H2-receptor agonist used clinically to test gastric secretory function. (Chemical Entities of Biological Interest Ontology, CHEBI_59170)
Sodium Tetradecyl Sulfate: PROC, PROS1
CMP-2-aminoethylphosphonate: CEPT1, SELENOI, PCYT2
  A nucleotide 2-aminoethylphosphonate that has formula C11H20N4O10P2. (Chemical Entities of Biological Interest Ontology, CHEBI_3276)
Adenosyl cobinamide: MMAB
  A cobalt-corrinoid hexaamide comprising cobinamide having an adenosyl group attached to cobalt. (Chemical Entities of Biological Interest Ontology, CHEBI_2480)
Amisulpride: DRD2, DRD3, HTR2A, HTR7
Ibandronate: FDPS
Propericiazine: ADRA1B, ADRA2A, DRD1
Salicylate-sodium: PTGS1, PTGS2
CL(18:2(9Z,12Z)/18:2(9Z,12Z)/18:1(11Z)/16:1(9Z)): APOH, CRLS1, LCLAT1
Norgestimate: ABCC2, ESR1, PGR
Duloxetine: CYP1A2, CYP2D6, SLC6A2, SLC6A3, SLC6A4
Porphobilinogen: ALAD, HMBS
  A dicarboxylic acid that is pyrole bearing aminomethyl, carboxymethyl and 2-carboxyethyl substituents at positions 2, 3 and 4 respectively. (Chemical Entities of Biological Interest Ontology, CHEBI_17381)
CDP-DG(18:1(11Z)/22:6(4Z,7Z,10Z,13Z,16Z,19Z)): CDIPT, CDS1, CDS2, PGS1
Bambuterol: ADRB2, BCHE
(Z)-But-1-ene-1,2,4-tricarboxylate: ACO1, ACO2
PG(18:3(9Z,12Z,15Z)/22:4(7Z,10Z,13Z,16Z)): LPGAT1
1,2-Dihydroxy-3-keto-5-methylthiopentene: ADI1, ENOPH1
Homocarnosine: CARNS1, CNDP1
  A modified histidine derivative with a aminobutanoyl group substituted on the alpha-amino group. (Chemical Entities of Biological Interest Ontology, CHEBI_28050)
Probucol: ABCA1, CES1
Icatibant: ANPEP, BDKRB2
Lewis X trisaccharide: COLEC12
6-Phosphonoglucono-D-lactone: G6PD, H6PD, PGLS
Lamotrigine: ABCB1, SCN2A, UGT1A3, UGT1A4
  A member of the class of 1,2,4-triazines in which the triazene skeleton is substituted by amino groups at positions 3 and 5, and by a 2,3-dichlorophenyl group at position 6. (Chemical Entities of Biological Interest Ontology, CHEBI_6367)
CL(22:6(4Z,7Z,10Z,13Z,16Z,19Z)/18:2(9Z,12Z)/18:2(9Z,12Z)/18:1(9Z)): APOH, CRLS1, LCLAT1
(24R)-24,25-Dihydroxycalciol: CYP24A1
  A seco-cholestane that has formula C27H44O3. (Chemical Entities of Biological Interest Ontology, CHEBI_28818)
Eplerenone: CYP11B2, CYP3A4, CYP3A5, CYP3A7, NR3C2
  A steroid acid ester that has formula C24H30O6. (Chemical Entities of Biological Interest Ontology, CHEBI_31547)
CL(20:4(5Z,8Z,11Z,14Z)/20:4(8Z,11Z,14Z,17Z)/18:2(9Z,12Z)/16:0): APOH, CRLS1, LCLAT1
Neostigmine: ABCB1, ACHE, BCHE
  A quaternary ammonium ion comprising an anilinium ion core having three methyl substituents on the aniline nitrogen, and a 3-[(dimethylcarbamoyl)oxy] substituent at position 3. It is a parasympathomimetic which acts as a reversible acetylcholinesterase inhibitor. (Chemical Entities of Biological Interest Ontology, CHEBI_7514)
